GO term: axonemal central apparatus
Species: Rattus norvegicus
Database: Gene Ontology annotations
Description: Part of the 9+2 axoneme, that occurs in most motile cilia, consisting of the pair of two single central microtubules and their associated structures which include the central pair projections, the central pair bridges linking the two tubules, and the central pair caps which are attached to the distal or plus ends of the microtubules.
Identifier: GO:1990716
Parent terms: is a cellular anatomical structure; part of axoneme
Child terms with annotated genes: axonemal central pair (1); axonemal central pair projection (1)
Aspect: cellular component
Evidence codes: IEA electronic annotation; ISO sequence orthology; ISS sequence or structural similarity

Genes annotated directly (4):
- Cfap65 (cilia and flagella associated protein 65): located in, IEA; ISO
- Hydin (Hydin, axonemal central pair apparatus protein): located in, IEA; ISO
- Mycbpap (Mycbp associated protein): located in, ISS; ISO
- Spag17 (sperm associated antigen 17): located in, IEA; ISO

Genes annotated directly: located in, ISO (4):
Cfap70, Spef1, Spag6l, Spag16

Further genes annotated to more specific terms (1):
- Ccdc13 (coiled-coil domain containing 13)
